Organism: Homo sapiens
Source: ChEA3, Enrichr query co-occurrence library
Content: the 300 genes that most often appear with the factor in gene lists submitted for enrichment analysis

Co-occurring genes (297):
DLEC1, ALDH1A2, DDR2, TBX2, PAX3, PRDM16, LMX1B, EBF2, MECOM, OSER1, PXDN, COL2A1, TBX15, GLI2, MSX1, ADAM12, FOXC1, HHAT, EN1, TBX18, PITX2, TINAGL1, IGFBP5, MSX2, EBF3,
CACNA1A, WNT5A, NCOA3, MEIS1, LPAR1, PDGFRA, AURKB, FLI1, PRRX1, MAFB, PTP4A3, SLC6A2, FGFR2, ZIC1, COL1A1, CYP1B1, PAX6, KIF26B, MRTFA, IGF2, ANK1, NR2F2, COL5A1, CXCL12, LEF1,
TGFBI, SLIT1, RUNX1, BMP7, PCDHGA5, LRIG1, TBX1, SOX6, TBX3, CYP26B1, MEIS2, EBF1, TWIST1, GBX2, CHD6, SFRP1, GATA4, EGFLAM, GATA3, HMGA2, TNXB, FGFR1, COL18A1, THBS1, PROX1,
ZBTB16, RUNX2, FLT1, GATA6, FOXC2, SIX2, NR4A2, ZFHX3, COL3A1, RUNX3, CXCL10, EGR1, CADM1, COL14A1, PAX7, MAF, RORA, BCL11B, FOS, LOXL2, COL1A2, BMP4, KCNMA1, LTBP1, CDH11,
TBX4, FOXF2, SOX9, PITX1, FAT4, GFRA1, CPA4, TENM4, BHLHE40, CELSR1, PAX2, SALL1, LHX2, COL15A1, AFF3, SVEP1, IRX3, COL12A1, GDNF, LHX9, ESR1, SORCS2, PIEZO2, BMP2, TNS1,
NAV2, TNS3, SIM2, NR5A2, COL4A1, HOXB3, C1QTNF1, DLK1, SMOC2, EMX2, NFATC1, CDH19, PAPPA, FBLN2, EFNA2, TGFB2, ESRRG, NTN1, IGFBP3, NTRK2, BDNF, BARX1, EPHA7, TWIST2, NID1,
ALX3, NFIA, LHFPL3, EGFR, COL11A1, LHX8, ATOH8, ZIC4, GLI3, CDH4, HOXC10, HLX, ATF3, CCND2, FOXD1, MMP2, THSD4, ADAMTS2, WT1, FBN1, HAND2, ACTA2, NGFR, ITGA11, LHX1,
MRC2, GRIK3, RGMA, FBN2, LIMCH1, PRDM1, TFAP2A, POU3F2, EGR2, ALX1, KIF26A, SOX17, DLX1, SOX2, EFNA5, COL6A3, EYA4, FMO4, SHOX2, CSMD1, LAMA2, COL23A1, CRISPLD2, CCN4, HOXC4,
THBS2, FN1, CASZ1, WNT11, DCN, CXCL14, NIBAN1, KIT, ETS1, FOXA1, NTRK3, COL4A2, MYLK, MME, DLX2, SFRP2, SDK2, SMAD6, EOMES, COL13A1, EPHA4, EYA2, SIX1, PDE10A, CXCR4,
NELL2, POSTN, KLF4, TNC, THRB, SMIM29, MSC, NPPC, DCLK1, SIM1, HOXC8, RUNX1T1, NFIB, ALPL, ONECUT2, SERPINB8, PAX5, HIC1, PRDM6, FOXD3, PTH1R, HS3ST3B1, ALDH1A3, HOXD9, CD82,
IRX5, NCAM1, EGR3, SATB2, FRZB, SDK1, TMEM132C, BMPER, PLPPR3, TGFBR3, PKNOX2, TFAP2C, POU3F3, RELN, TGFBR2, FOXD2, COL6A2, TRPS1, PRKG1, VCAM1, CCN1, FGFR3, CACNA1G, PAX9, SOX11,
SOX7, ZEB2, PRRX2, AJAP1, CCND1, CRABP1, GAS1, VDR, CACNA1H, TFAP2B, ITIH5, MN1, HAND1, CYP21A2, LHX6, FZD9, IRF8, BARX2, GSC, TAFA5, INHBB, TBX5

Transcription factor: ALX4 (ALX homeobox 4)
